Relations of Saccharomyces cerevisiae GAS2 in curated interaction databases, through Pathway Commons

GAS2 interacts with NSG1 (BioGRID) [PMID 16093310]; SSA1 (BioGRID) [PMID 22940862]; SSA2 (BioGRID) [PMID 22940862].